beta-alanine transmembrane transporter activity
Rattus norvegicus, Gene Ontology annotations

Enables the transfer of beta-alanine from one side of a membrane to the other. Beta-alanine is 3-aminopropanoic acid.

Identifier: GO:0001761
Parent terms: is a neutral L-amino acid transmembrane transporter activity; is a carboxylic acid transmembrane transporter activity
Aspect: molecular function
Evidence codes: ISO sequence orthology

Genes annotated directly (2):
- Slc6a14 (solute carrier family 6 member 14): enables, ISO
- Slc6a6 (solute carrier family 6 member 6): enables, ISO
